Organism: Rattus norvegicus
Source: Rat Genome Database disease ontology annotations
Evidence codes: ISO sequence orthology; ISS sequence or structural similarity

Genes annotated directly (2):
- Hmgn2 (high mobility group nucleosomal binding domain 2): ISS from MouseDO
- Pitx2 (paired-like homeodomain 2): ISO from OMIM; ISO from ClinVar PMID:10490637; ISS from MouseDO

Disease: Axenfeld-Rieger syndrome type 1
An Axenfeld-Rieger syndrome characterized by abnormal development of the anterior segment of the eye, and results in blindness from glaucoma in approximately 50% of affected individuals that has material basis in heterozygous mutation in the homeobox transcription factor gene PITX2 on chromosome 4q25.
Identifier: DOID:0110120
Synonyms: RGS; RIEG; RIEG1; Rieger syndrome type 1
Parent terms: is a umbilical hernia; is a myotonic dystrophy type 1; is a anodontia; is a Axenfeld-Rieger syndrome; is a anus disease; is a Facies; is a Corneal Opacity; is a Craniofacial Abnormalities
